Organism: Homo sapiens
Source: DSigDB
Evidence: PubChem bioassay activity

Targets (25):
- ABCB1 (ATP binding cassette subfamily B member 1)
- ADRB2 (adrenoceptor beta 2)
- APAF1 (apoptotic peptidase activating factor 1)
- CACNA1H (calcium voltage-gated channel subunit alpha1 H)
- CYP19A1 (cytochrome P450 family 19 subfamily A member 1): Potency 29.8493 uM
- DRD1 (dopamine receptor D1)
- DRD3 (dopamine receptor D3)
- EPAS1 (endothelial PAS domain protein 1)
- GMNN (geminin DNA replication inhibitor): Potency 11.2202 uM
- HIF1A (hypoxia inducible factor 1 subunit alpha)
- HTT (huntingtin): Potency 22.3872 uM; Potency 28.1838 uM
- KCNH2 (potassium voltage-gated channel subfamily H member 2): Potency 0.3981 uM
- MAP1LC3A (microtubule associated protein 1 light chain 3 alpha)
- MAP4K2 (mitogen-activated protein kinase kinase kinase kinase 2)
- MDM2 (MDM2 proto-oncogene)
- MDM4 (MDM4 regulator of p53)
- MITF (melanocyte inducing transcription factor)
- MMP14 (matrix metallopeptidase 14)
- MTOR (mechanistic target of rapamycin kinase): Potency 7.3621 uM; Potency 18.4927 uM
- S1PR4 (sphingosine-1-phosphate receptor 4)
- STK33 (serine/threonine kinase 33)
- TDP1 (tyrosyl-DNA phosphodiesterase 1): Potency 2.6609 uM; Potency 2.9855 uM; Potency 3.3498 uM; Potency 4.6109 uM
- THPO (thrombopoietin): Potency 2.5119 uM
- TNFRSF10B (TNF receptor superfamily member 10b)
- UBE2N (ubiquitin conjugating enzyme E2 N)

Compound: terfenadine
